GO term: (S)-2-(5-amino-1-(5-phospho-D-ribosyl)imidazole-4-carboxamido) succinate lyase (fumarate-forming) activity
Species: Nakaseomyces glabratus CBS 138
Database: Gene Ontology annotations
Description: Catalysis of the reaction: (S)-2-(5-amino-1-(5-phospho-D-ribosyl)imidazole-4-carboxamido)succinate = fumarate + 5-amino-1-(5-phospho-D-ribosyl)imidazole-4-carboxamide.
Identifier: GO:0070626
Parent terms: is a amidine-lyase activity
Aspect: molecular function
Evidence codes: IEA electronic annotation

Genes annotated directly (1):
- CAGL0B02794g: enables, IEA
